Organism: Candida albicans SC5314
Source: Gene Ontology annotations
Aspect: molecular function
Evidence codes: IBA biological aspect of ancestor; IEA electronic annotation

Genes annotated directly (1):
- CAALFM_C200110WA (uncharacterized protein): enables, IEA; IBA

GO term: flavin reductase (NADH) activity
Catalysis of the reaction: a reduced flavin + NAD+ = an oxidized flavin + 2 H+ + NADH.
Identifier: GO:0036382
Parent terms: is a oxidoreductase activity, acting on the CH-NH group of donors, NAD or NADP as acceptor
